Organism: Homo sapiens
Source: Alliance of Genome Resources disease annotations
Evidence codes: IAGP association of genotype and phenotype

Associated genes (1):
- USP26 (ubiquitin specific peptidase 26): implicated, IAGP

Disease: X-linked spermatogenic failure 6
A spermatogenic failure characterized by asthenoteratozoospermia with multiple morphologic abnormalities of the sperm flagella that has material basis in hemizygous mutation in the USP26 gene on chromosome Xq26.2.
Identifier: DOID:0070597
Synonyms: SPGFX6; USP26-RELATED CONDITION
Parent terms: is a X-linked monogenic disease; is a spermatogenic failure
